Organism: Xenopus tropicalis
Source: Gene Ontology annotations
Aspect: molecular function
Evidence codes: IBA biological aspect of ancestor; IEA electronic annotation; ISS sequence or structural similarity

Genes annotated directly (3):
- pot1 (protection of telomeres 1): enables, IEA
- rad50 (RAD50 homolog, double strand break repair protein): enables, IBA
- stn1 (STN1, CST complex subunit): enables, IEA; ISS

Further genes annotated to more specific terms (1):
terf2

GO term: single-stranded telomeric DNA binding
Binding to single-stranded telomere-associated DNA.
Identifier: GO:0043047
Synonyms: telomeric ssDNA binding
Parent terms: is a telomeric repeat DNA binding; is a sequence-specific single stranded DNA binding
Child terms with annotated genes: G-rich strand telomeric DNA binding (2)
